Organism: Homo sapiens
Source: Harmonizome dataset GeneRIF Biological Term Annotations
Set type: biological term
Association: gene-biological term associations from literature-supported statements describing functions of genes
Measurement: association by literature curation

Genes (9):
- BDNF (brain derived neurotrophic factor)
- GFRA1 (GDNF family receptor alpha 1)
- GFRA2 (GDNF family receptor alpha 2)
- LMO4 (LIM domain only 4)
- NRTN (neurturin)
- PRPH (peripherin)
- RET (ret proto-oncogene)
- THRB (thyroid hormone receptor beta)
- TOMM20 (translocase of outer mitochondrial membrane 20)

Set: corti
